# chromosome/plasmid maintenance: abnormal (cincreasin)

Organism: Saccharomyces cerevisiae S288C
Source: Saccharomyces Genome Database phenotype annotations

Genes whose perturbation gives this phenotype (3):
- MAD1 (coiled-coil domain-containing protein MAD1): null, classical genetics PMID:15936280
- MAD2 (spindle checkpoint protein MAD2): null, classical genetics PMID:15936280
- MAD3 (Mad3p): null, classical genetics PMID:15936280

Parent terms: is a chromosome/plasmid maintenance: abnormal
